# oligodendrocyte differentiation (GO:0048709)

Organism: Homo sapiens
Source: miEAA, GO Annotations indirect mature

microRNAs (136):
hsa-let-7b-5p, hsa-miR-1-3p, hsa-miR-101-3p, hsa-miR-101-5p, hsa-miR-105-5p, hsa-miR-124-3p, hsa-miR-1247-5p, hsa-miR-1277-5p, hsa-miR-128-3p, hsa-miR-1292-3p, hsa-miR-1299, hsa-miR-1323, hsa-miR-136-5p, hsa-miR-138-5p, hsa-miR-140-5p, hsa-miR-145-5p, hsa-miR-1471, hsa-miR-147a, hsa-miR-149-3p, hsa-miR-155-5p, hsa-miR-17-3p, hsa-miR-181a-5p, hsa-miR-186-3p, hsa-miR-190a-3p, hsa-miR-1913,
hsa-miR-199a-5p, hsa-miR-200c-3p, hsa-miR-204-5p, hsa-miR-206, hsa-miR-211-5p, hsa-miR-215-3p, hsa-miR-216a-3p, hsa-miR-221-5p, hsa-miR-223-5p, hsa-miR-2467-3p, hsa-miR-2467-5p, hsa-miR-25-3p, hsa-miR-26b-5p, hsa-miR-2861, hsa-miR-297, hsa-miR-298, hsa-miR-3120-3p, hsa-miR-3186-3p, hsa-miR-3194-3p, hsa-miR-32-5p, hsa-miR-324-3p, hsa-miR-329-3p, hsa-miR-330-5p, hsa-miR-335-5p, hsa-miR-338-5p,
hsa-miR-34a-5p, hsa-miR-3606-3p, hsa-miR-362-3p, hsa-miR-363-3p, hsa-miR-367-3p, hsa-miR-3681-3p, hsa-miR-3714, hsa-miR-376a-3p, hsa-miR-376b-3p, hsa-miR-377-3p, hsa-miR-378a-3p, hsa-miR-378b, hsa-miR-378c, hsa-miR-378d, hsa-miR-378e, hsa-miR-378f, hsa-miR-378h, hsa-miR-378i, hsa-miR-3910, hsa-miR-3938, hsa-miR-410-3p, hsa-miR-422a, hsa-miR-4257, hsa-miR-4313, hsa-miR-4446-5p,
hsa-miR-4635, hsa-miR-4638-3p, hsa-miR-4691-5p, hsa-miR-4728-5p, hsa-miR-4755-5p, hsa-miR-4781-3p, hsa-miR-4782-5p, hsa-miR-4793-5p, hsa-miR-495-3p, hsa-miR-5000-5p, hsa-miR-5006-3p, hsa-miR-5008-5p, hsa-miR-5011-5p, hsa-miR-506-3p, hsa-miR-513a-3p, hsa-miR-513c-3p, hsa-miR-515-5p, hsa-miR-516b-5p, hsa-miR-5196-3p, hsa-miR-519e-5p, hsa-miR-524-5p, hsa-miR-526b-5p, hsa-miR-548az-5p, hsa-miR-548c-3p, hsa-miR-548o-3p,
hsa-miR-548t-5p, hsa-miR-5589-3p, hsa-miR-567, hsa-miR-5691, hsa-miR-5699-5p, hsa-miR-5706, hsa-miR-578, hsa-miR-592, hsa-miR-595, hsa-miR-615-3p, hsa-miR-623, hsa-miR-6769a-3p, hsa-miR-6773-3p, hsa-miR-6781-5p, hsa-miR-6785-5p, hsa-miR-6792-3p, hsa-miR-6805-3p, hsa-miR-6818-5p, hsa-miR-6832-3p, hsa-miR-6847-5p, hsa-miR-6867-5p, hsa-miR-6868-5p, hsa-miR-6882-3p, hsa-miR-6883-5p, hsa-miR-6884-3p,
hsa-miR-6887-3p, hsa-miR-7108-3p, hsa-miR-7112-5p, hsa-miR-759, hsa-miR-760, hsa-miR-8073, hsa-miR-8080, hsa-miR-8485, hsa-miR-874-5p, hsa-miR-92a-3p, hsa-miR-92b-3p
